Organism: Mus musculus
Source: Enrichr library MGI Mammalian Phenotype Level 4 2024
Set type: genes associated with a phenotype
Resource: http://www.informatics.jax.org/

Genes (15):
Cacng2 Cadps Cd44 Cdh2 Clstn3 Cplx1 Cyfip2 Dact1 Fgf22 Kalrn Kctd13 Lrfn2 Mecp2 Slc17a6 Slc17a7

Gene set: Decreased Miniature Excitatory Postsynaptic Current Frequency MP:0014376
